NFAT protein binding
Canis lupus familiaris, Gene Ontology annotations

Binding to NFAT (nuclear factor of activated T cells) proteins, a family of transcription factors. NFAT proteins have crucial roles in the development and function of the immune system.

Identifier: GO:0051525
Synonyms: NFAT binding; nuclear factor of activated T cell protein binding
Parent terms: is a RNA polymerase II-specific DNA-binding transcription factor binding
Aspect: molecular function
Evidence codes: IEA electronic annotation

Genes annotated directly (3):
- FOXP3 (forkhead box P3): enables, IEA
- GATA6 (GATA binding protein 6): enables, IEA
- SPI1 (Spi-1 proto-oncogene): enables, IEA
